Organism: Bos taurus
Source: Gene Ontology annotations
Aspect: cellular component
Evidence codes: IBA biological aspect of ancestor; IEA electronic annotation

Genes annotated directly (2):
- CYREN (cell cycle regulator of NHEJ): is active in, IEA
- BRCA1: part of, IEA; IBA

Genes annotated directly: part of, IEA (12):
ASCC1, ASCC2, BRCA2, FANCD2, FANCI, FIGNL1, KDM1A, MSH4, PALB2, PHF21A, RCOR1, TP53BP1

Further genes annotated to more specific terms (7):
DCLRE1C LIG4 NHEJ1 PAXX XRCC4 XRCC5 XRCC6

GO term: DNA repair complex
A protein complex involved in DNA repair processes including direct reversal, base excision repair, nucleotide excision repair, photoreactivation, bypass, double-strand break repair pathway, and mismatch repair pathway.
Identifier: GO:1990391
Synonyms: DNA damage repair complex
Parent terms: is a catalytic complex
Child terms with annotated genes: nonhomologous end joining complex (7)
